Organism: Mus musculus
Source: Alliance of Genome Resources disease annotations
Evidence codes: IEA electronic annotation

Associated genes (1):
- Ripk1 (receptor (TNFRSF)-interacting serine-threonine kinase 1): implicated via orthology, IEA based on RIPK1 (Hsa)

Disease: immunodeficiency 57
A primary immunodeficiency disease characterized by recurrent infections starting in the first year of life, lymphopenia, altered production of various cytokines, inflammatory polyarthritis, and chronic active inflammation of the digestive tract that has material basis in homozygous or compound heterozygous mutation in the RIPK1 gene on chromosome 6p25.2.
Identifier: DOID:0111952
Synonyms: IMD57; immune dysregulation-inflammatory bowel disease-arthritis-recurrent infections-lymphopenia syndrome; immune dysregulation-inflammatory bowel disease-arthritis-recurrent infections syndrome; immunodeficiency 57 with autoinflammation
Parent terms: is a autosomal recessive disease; is a primary immunodeficiency disease
